Organism: Danio rerio
Source: Alliance of Genome Resources curated wild-type expression
Aspect: zebrafish anatomy

Genes expressed here (5):
- pax5 (paired box 5): (Adult, RT-PCR) PMID:27601584
- ight2 (immunoglobulin heavy constant tau 2): (Adult, immunohistochemistry) PMID:19931913
- cd83 (CD83 molecule): (Adult, RT-PCR) PMID:24532580
- ighm (immunoglobulin heavy constant mu): (Adult, immunohistochemistry) PMID:19931913; (Adult, RT-PCR) PMID:27601584
- cd86 (CD86 molecule): (Adult, RT-PCR) PMID:24532580

Further genes annotated to more specific terms (7):
baxa csf3a etv6 bcl2l1 csf3b csf3r bcl2a

Structure: B cell
A type of lymphocyte whose defining characteristic is the expression of an immunoglobulin complex.
Identifier: ZFA:0009142
Synonyms: B lymphocyte; B-cell; B-lymphocyte
Parent terms: is a lymphocyte
Child terms with annotated genes: precursor B cell (7)
